humoral immune response (GO:0006959)
Homo sapiens, miEAA, GO Annotations indirect mature

microRNAs (467):
hsa-miR-6849-3p, hsa-miR-1306-5p, hsa-miR-4516, hsa-miR-6845-3p, hsa-miR-6807-3p, hsa-miR-6794-3p, hsa-miR-3664-5p, hsa-miR-6505-5p, hsa-miR-8082, hsa-miR-615-3p, hsa-miR-2392, hsa-miR-6787-3p, hsa-miR-181b-5p, hsa-miR-3065-5p, hsa-miR-5584-3p, hsa-miR-373-3p, hsa-miR-3135b, hsa-miR-4728-5p, hsa-miR-34b-3p, hsa-miR-3934-5p, hsa-miR-4668-5p, hsa-miR-130b-5p, hsa-miR-6513-5p, hsa-miR-2682-5p, hsa-miR-29b-2-5p,
hsa-miR-15a-3p, hsa-miR-512-3p, hsa-miR-6069, hsa-miR-6502-3p, hsa-miR-4756-3p, hsa-miR-494-5p, hsa-miR-564, hsa-miR-532-3p, hsa-miR-6875-3p, hsa-miR-6888-3p, hsa-miR-96-5p, hsa-miR-503-5p, hsa-miR-6753-3p, hsa-miR-3919, hsa-miR-4252, hsa-miR-20a-5p, hsa-miR-142-3p, hsa-miR-6821-5p, hsa-miR-3190-3p, hsa-miR-6818-3p, hsa-miR-6788-5p, hsa-miR-1277-5p, hsa-miR-6512-5p, hsa-miR-1-3p, hsa-miR-7106-5p,
hsa-miR-3191-5p, hsa-miR-16-5p, hsa-miR-147a, hsa-miR-4315, hsa-miR-1229-3p, hsa-miR-519d-3p, hsa-miR-5692a, hsa-miR-18a-3p, hsa-miR-5586-3p, hsa-miR-376c-3p, hsa-miR-4639-3p, hsa-miR-6832-5p, hsa-miR-5006-3p, hsa-miR-98-5p, hsa-miR-3122, hsa-miR-1250-3p, hsa-miR-10b-5p, hsa-miR-217-5p, hsa-miR-103a-3p, hsa-miR-940, hsa-miR-190a-3p, hsa-miR-421, hsa-miR-302b-3p, hsa-miR-5089-5p, hsa-miR-922,
hsa-miR-106a-5p, hsa-miR-4786-5p, hsa-miR-3145-3p, hsa-miR-24-3p, hsa-miR-34c-5p, hsa-miR-6511a-5p, hsa-miR-3689b-3p, hsa-miR-130a-3p, hsa-miR-6124, hsa-miR-133b, hsa-miR-4685-3p, hsa-miR-5009-3p, hsa-miR-324-3p, hsa-miR-449c-5p, hsa-miR-510-5p, hsa-miR-204-3p, hsa-miR-30a-5p, hsa-miR-4638-5p, hsa-miR-378a-5p, hsa-miR-579-3p, hsa-miR-6755-5p, hsa-miR-6506-5p, hsa-miR-4731-5p, hsa-miR-4698, hsa-miR-7110-3p,
hsa-miR-644a, hsa-miR-4539, hsa-miR-4438, hsa-miR-513a-3p, hsa-miR-593-3p, hsa-miR-6872-3p, hsa-miR-3685, hsa-miR-4646-5p, hsa-miR-8063, hsa-miR-6848-3p, hsa-miR-224-5p, hsa-miR-192-5p, hsa-miR-34a-5p, hsa-miR-548ae-3p, hsa-miR-148a-3p, hsa-miR-924, hsa-miR-30b-3p, hsa-miR-3689a-3p, hsa-miR-1273h-5p, hsa-miR-424-5p, hsa-miR-3153, hsa-miR-92a-1-5p, hsa-miR-203a-3p, hsa-miR-513c-3p, hsa-miR-34a-3p,
hsa-miR-519a-3p, hsa-miR-6083, hsa-miR-3682-5p, hsa-miR-6512-3p, hsa-miR-3692-3p, hsa-miR-3928-5p, hsa-miR-4768-5p, hsa-miR-372-3p, hsa-miR-6839-3p, hsa-miR-214-3p, hsa-miR-548ah-3p, hsa-miR-620, hsa-miR-125b-5p, hsa-miR-196b-5p, hsa-miR-4514, hsa-miR-30c-2-3p, hsa-miR-362-3p, hsa-miR-149-3p, hsa-miR-3609, hsa-miR-302d-3p, hsa-miR-3688-5p, hsa-miR-1468-3p, hsa-miR-571, hsa-miR-141-5p, hsa-miR-6883-5p,
hsa-miR-5583-3p, hsa-miR-26a-1-3p, hsa-miR-4295, hsa-miR-29a-3p, hsa-miR-21-5p, hsa-miR-129-5p, hsa-miR-6809-3p, hsa-miR-1245b-3p, hsa-miR-4772-3p, hsa-miR-5685, hsa-miR-4531, hsa-miR-8076, hsa-let-7f-5p, hsa-miR-937-5p, hsa-miR-7843-3p, hsa-miR-4713-5p, hsa-miR-451a, hsa-miR-449a, hsa-miR-455-3p, hsa-let-7g-3p, hsa-miR-3978, hsa-miR-1539, hsa-miR-548am-3p, hsa-miR-6879-3p, hsa-miR-150-5p,
hsa-miR-6080, hsa-miR-548c-3p, hsa-miR-4282, hsa-miR-29c-3p, hsa-miR-26b-5p, hsa-miR-3152-3p, hsa-miR-210-3p, hsa-miR-4755-5p, hsa-miR-1915-3p, hsa-miR-4749-3p, hsa-miR-183-5p, hsa-miR-6770-5p, hsa-miR-520g-3p, hsa-miR-520a-3p, hsa-miR-506-5p, hsa-miR-548aj-3p, hsa-miR-24-2-5p, hsa-miR-22-5p, hsa-miR-8079, hsa-let-7a-5p, hsa-miR-8064, hsa-miR-575, hsa-miR-184, hsa-miR-107, hsa-miR-106b-5p,
hsa-miR-6780a-5p, hsa-miR-429, hsa-miR-520d-3p, hsa-miR-1307-3p, hsa-miR-18a-5p, hsa-miR-505-3p, hsa-miR-1910-3p, hsa-miR-664b-3p, hsa-miR-181c-5p, hsa-miR-143-3p, hsa-miR-214-5p, hsa-miR-302e, hsa-let-7c-5p, hsa-miR-211-5p, hsa-miR-92a-3p, hsa-miR-10a-5p, hsa-miR-384, hsa-miR-200c-3p, hsa-miR-127-5p, hsa-miR-3162-3p, hsa-miR-16-1-3p, hsa-miR-3192-5p, hsa-miR-520h, hsa-miR-6831-3p, hsa-miR-27a-3p,
hsa-miR-6785-5p, hsa-miR-5579-3p, hsa-miR-296-3p, hsa-miR-8055, hsa-miR-301b-3p, hsa-miR-133a-3p, hsa-miR-19a-3p, hsa-miR-4434, hsa-miR-150-3p, hsa-miR-30c-1-3p, hsa-miR-1304-3p, hsa-miR-4796-3p, hsa-miR-6837-3p, hsa-miR-760, hsa-miR-6817-3p, hsa-miR-3652, hsa-miR-15a-5p, hsa-miR-7844-5p, hsa-miR-27a-5p, hsa-miR-495-3p, hsa-miR-181d-5p, hsa-miR-376a-3p, hsa-miR-548ah-5p, hsa-miR-215-5p, hsa-miR-376b-3p,
hsa-miR-3065-3p, hsa-miR-5696, hsa-miR-4743-3p, hsa-miR-3913-5p, hsa-miR-766-3p, hsa-miR-93-5p, hsa-miR-148a-5p, hsa-miR-3198, hsa-miR-1296-5p, hsa-miR-497-5p, hsa-miR-519b-3p, hsa-miR-181a-5p, hsa-miR-6893-5p, hsa-miR-346, hsa-miR-6873-3p, hsa-miR-4330, hsa-miR-17-5p, hsa-miR-584-5p, hsa-miR-15b-5p, hsa-miR-6838-5p, hsa-miR-4524a-3p, hsa-miR-410-5p, hsa-miR-518a-5p, hsa-miR-146a-5p, hsa-miR-607,
hsa-miR-887-5p, hsa-miR-6814-5p, hsa-miR-23a-3p, hsa-miR-4692, hsa-miR-619-5p, hsa-miR-4690-3p, hsa-miR-4770, hsa-miR-145-5p, hsa-let-7b-5p, hsa-miR-627-5p, hsa-miR-130b-3p, hsa-miR-5585-3p, hsa-miR-454-3p, hsa-miR-6740-3p, hsa-miR-3911, hsa-miR-4666a-5p, hsa-miR-149-5p, hsa-miR-155-5p, hsa-miR-576-3p, hsa-miR-431-5p, hsa-miR-630, hsa-miR-4294, hsa-miR-383-3p, hsa-miR-4284, hsa-miR-605-3p,
hsa-miR-4534, hsa-miR-1303, hsa-miR-125a-3p, hsa-miR-4653-3p, hsa-miR-3925-3p, hsa-miR-4309, hsa-miR-182-5p, hsa-miR-92b-5p, hsa-miR-640, hsa-miR-6807-5p, hsa-miR-125a-5p, hsa-miR-6733-5p, hsa-miR-548x-3p, hsa-miR-190b-5p, hsa-miR-4314, hsa-miR-526b-5p, hsa-miR-500b-3p, hsa-miR-6768-3p, hsa-miR-335-5p, hsa-miR-4753-3p, hsa-miR-3688-3p, hsa-miR-708-5p, hsa-miR-302c-3p, hsa-miR-30e-5p, hsa-miR-4287,
hsa-miR-6833-3p, hsa-miR-450a-1-3p, hsa-miR-6514-3p, hsa-miR-4635, hsa-miR-764, hsa-miR-6858-3p, hsa-miR-499a-3p, hsa-miR-4694-3p, hsa-miR-1253, hsa-miR-7159-5p, hsa-miR-3148, hsa-miR-6728-3p, hsa-miR-627-3p, hsa-miR-520e-3p, hsa-miR-6088, hsa-miR-20b-5p, hsa-miR-7151-3p, hsa-miR-6754-3p, hsa-miR-6811-3p, hsa-miR-2467-5p, hsa-miR-7977, hsa-miR-124-3p, hsa-miR-502-5p, hsa-miR-1284, hsa-miR-448,
hsa-miR-7107-3p, hsa-miR-548aq-3p, hsa-miR-676-5p, hsa-miR-4790-5p, hsa-miR-335-3p, hsa-miR-6808-5p, hsa-miR-30c-5p, hsa-miR-3124-3p, hsa-miR-195-5p, hsa-miR-5589-5p, hsa-miR-503-3p, hsa-miR-365a-3p, hsa-miR-193b-3p, hsa-miR-30b-5p, hsa-miR-659-3p, hsa-miR-520b-3p, hsa-miR-3529-3p, hsa-miR-9-5p, hsa-miR-375-3p, hsa-miR-6812-3p, hsa-miR-494-3p, hsa-miR-186-3p, hsa-miR-5579-5p, hsa-miR-1180-3p, hsa-miR-200b-3p,
hsa-miR-4307, hsa-miR-513b-3p, hsa-miR-136-5p, hsa-miR-143-5p, hsa-miR-128-3p, hsa-miR-1270, hsa-miR-504-5p, hsa-miR-5703, hsa-miR-301a-3p, hsa-miR-519c-3p, hsa-miR-1289, hsa-miR-26a-5p, hsa-miR-8081, hsa-miR-206, hsa-miR-216a-3p, hsa-miR-1245a, hsa-miR-139-5p, hsa-miR-3689c, hsa-miR-6847-3p, hsa-miR-504-3p, hsa-miR-4708-5p, hsa-miR-526b-3p, hsa-miR-6760-3p, hsa-miR-6720-5p, hsa-miR-122-5p,
hsa-miR-7-5p, hsa-miR-6504-3p, hsa-miR-518a-3p, hsa-miR-3120-5p, hsa-miR-6514-5p, hsa-miR-191-3p, hsa-miR-216b-3p, hsa-miR-204-5p, hsa-miR-4676-5p, hsa-miR-5197-5p, hsa-miR-146b-5p, hsa-miR-153-3p, hsa-miR-6841-5p, hsa-miR-409-3p, hsa-miR-329-3p, hsa-miR-33b-5p, hsa-miR-8485, hsa-miR-223-3p, hsa-miR-2116-3p, hsa-miR-3606-3p, hsa-miR-508-5p, hsa-miR-410-3p, hsa-miR-6806-3p, hsa-miR-6867-5p, hsa-miR-603,
hsa-miR-4683, hsa-miR-4430, hsa-miR-3666, hsa-miR-520c-3p, hsa-miR-6886-5p, hsa-miR-574-5p, hsa-miR-4729, hsa-miR-671-5p, hsa-miR-135b-5p, hsa-miR-218-5p, hsa-miR-6843-3p, hsa-miR-548j-3p, hsa-miR-623, hsa-miR-6832-3p, hsa-miR-6777-3p, hsa-miR-331-3p, hsa-miR-126-3p, hsa-miR-106a-3p, hsa-miR-302a-3p, hsa-miR-6499-3p, hsa-miR-205-5p, hsa-miR-153-5p, hsa-miR-20a-3p, hsa-miR-6833-5p, hsa-miR-4662a-5p,
hsa-miR-412-3p, hsa-miR-34b-5p, hsa-miR-135a-5p, hsa-miR-6799-5p, hsa-miR-6895-3p, hsa-miR-323b-5p, hsa-miR-6739-5p, hsa-miR-942-5p, hsa-miR-3681-3p, hsa-miR-409-5p, hsa-miR-4778-5p, hsa-miR-492, hsa-miR-6779-5p, hsa-miR-30d-5p, hsa-miR-5011-5p, hsa-miR-411-5p, hsa-miR-29b-3p
